# foregut

Organism: Drosophila melanogaster
Source: FlyEnrichr library Anatomy GeneRIF Predicted zscore
Set type: genes predicted for the term from their co-expression with genes already linked to it

Genes (18):
- wit (wishful thinking)
- gukh (GUK-holder)
- B-H1 (BarH1)
- ths (thisbe)
- ed (echinoid)
- crb (crumbs)
- so (sine oculis)
- ato (atonal)
- Inx2 (Innexin 2)
- eya (eyes absent)
- Cirl (Calcium-independent receptor for alpha-latrotoxin)
- pk (prickle)
- Pkn (Protein kinase N)
- noc (no ocelli)
- B-H2 (BarH2)
- hbs (hibris)
- Egfr (Epidermal growth factor receptor)
- sano (serrano)
